adenine biosynthetic process
Pseudomonas aeruginosa PAO1, Gene Ontology annotations

The chemical reactions and pathways resulting in the formation of adenine, 6-aminopurine, one of the five main bases found in nucleic acids and a component of numerous important derivatives of its corresponding ribonucleoside, adenosine.

Identifier: GO:0046084
Synonyms: adenine anabolism; adenine biosynthesis; adenine formation; adenine synthesis
Parent terms: is a purine nucleobase biosynthetic process; is a adenine metabolic process
Child terms with annotated genes: adenine salvage (1)
Aspect: biological process
Evidence codes: IBA biological aspect of ancestor

Genes annotated directly (1):
- purM (phosphoribosylformylglycinamidine cyclo-ligase): involved in, IBA

Further genes annotated to more specific terms (1):
apt
